Transcription factor: ZNF735 (zinc finger protein 735)
Species: Homo sapiens
Database: ChEA3 tissue library, lung
Content: genes co-expressed with the factor in samples of this tissue

Co-expressed genes (300):
GRAMD4P1, AC073387.2, PRYP5, RP11-62C3.10, COX5BP8, DUSP21, RP11-629P16.1, RP11-335E8.1, RP11-405P11.1, RP11-158C21.3, RP11-408E1.1, SAPCD2P2, BNIP3P32, SMUG1P1, MRPL50P1, RP1-66H9.1, OR7E163P, MTND1P29, CTA-331F8.1, OR1N1, RP1-62D2.4, RP11-967K21.2, RP11-126O22.3, HMGB3P8, KRTAP21-4P,
CTD-2033D24.2, GTSF1L, VIM2P, RP11-109N23.1, CHCHD3P2, OR2M2, CTD-2522B17.8, PGAM1P10, GAPDHP16, RPL26P9, RP11-156J23.1, RP11-478B9.3, OR51A1P, PRKACG, OR52D1, OR4F28P, RP11-91A18.1, RP11-483E23.2, RP11-457D20.2, ZNF835, ZFR2, RP4-603I14.3, C10orf120, VN1R34P, TSPAN10,
RP11-248C1.4, SLC28A2, ZNF556, OR13J1, RP11-420K14.9, DDX19A, CH17-38B12.4, CTB-180A7.8, RP11-229P13.2, ANKRD30B, KIN, RP11-315D13.1, AKIP1, NPAP1P3, C5orf63, VPS50, FEM1AP3, MATCAP2, CCL16, ZNF383, ANKRD62, DACT3, ZNF382, TPT1P13, SPIB,
ERVV-2, DDX25, GSTO2, NUGGC, ICA1L, AP004289.2, H2BC27P, DAND5, RIMBP3B, GTF2IRD2, ST8SIA1, DNAL1, SMCP, TCF23, MRPS21P1, MRPS17P1, PEX26, RP11-72K17.1, EPHA3, E2F3P2, LASP1NB, WDR31, GPR137C, AC111200.2, XYLT2,
GGA1, SCLY, PGPEP1, PPIAL4G, RP1-203P18.1, ZNF667, DBP, EFCAB12, H3C12, KCNMB4, MICA, MMS22L, H2AC7, CTB-152G17.5, RP11-203I2.2, SATB2, MOBP, S1PR3, RTCA, RP11-366M4.2, C5AR2, LRRC2, FKRP, OR10J6P, RP11-676B18.2,
TMEM120B, NKAP, RP11-570L14.1, AC004386.4, ZNF3, SLC24A4, RP11-463O9.1, RP11-342F21.1, YIPF4, NDUFB1, HEMK1, H2BC11, ADGRD2, H2BC3, ZSCAN5A, ZNF665, BLTP3A, SHF, AC005559.3, TRMT9B, RP11-346J10.3, RP11-56H16.1, OR4A15, CPA1, SIAE,
CNGB1, TCEANC2, AC098614.2, CDC5L, IFNA6, CTC1, SLC5A5, NANOG, GULOP, GRIA4, H2AC15, PLEKHJ1, AP5M1, YEATS2, RP11-586D19.1, CHAF1B, NPHP1, HTR4, FAM197Y4, TCEANC, SPAG7, OR10R1P, TLCD2, ISCA1, C3orf70,
SAGE4P, ZNF285, TTI2, BRIX1, H4C9, AC121251.1, RP11-628J14.1, GABPB2, CEP43, OPRM1, ZNF8, SLC1A6, SKP2, AP1M1, MEIOC, MIGA1, ZNF844, SCRG1, H4C13, MARCKSL1P2, OR10C1, CA5A, PCDHGB8P, ORAI2, LILRA5,
RPLP0P2, TRIM73, NPFFR1, CSMD3, MGAT4C, NMNAT1, FBXO48, OR4F17, GCM1, SLC15A1, AC105342.1, BORCS7-ASMT, ZNF850, MAS1, RPH3A, SPATA31B1P, SFXN2, MITD1, XPNPEP3, ALG14, WBP2NL, TAF8, ZNF705G, RP5-905H7.6, TMEM266,
ZNF781, H2BC10, ZSWIM2, OR11A1, CFAP92, TCF7L1, FAR2P1, FEM1A, HMOX2, ARGFXP1, ZNF284, USP17L6P, AP3B2, RASGRP3, H4C1, RND2, KIF6, RP11-521F1.1, DNAI4, RNFT2, FAM135B, ZNF568, OSBPL10, ZNF891, WDFY2,
CATSPERG, EXOSC6, POLR3A, ZNF286B, OR5T2, RP11-574M7.1, ZNF674, ZNF7, DMAC2L, HINFP, A1BG, FAM221A, H2AC12, ADI1, DRC8, DPP9, H3C13, HNRNPLP1, HSD17B2, SCAND2P, RPS6KA5, RP11-44N17.2, CRX, TRUB2, HAMP,
ZNF277, RAB29, PATE4, RP11-1E11.2, NPHS2, SETP6, KCNMB1, AC104073.1, CACNG8, ANKRD30BP2, RP11-74M13.4, C4orf36, ZKSCAN3, RP11-402K9.1, RP1-223D17.1, RP11-432M8.17, C12orf60, CICP27, TRIM77BP, ZNF793, TEDDM1, ADH4, PTCHD1, KLHL33, XKR4
